Organism: Danio rerio
Source: FishEnrichr library GO Biological Process GeneRIF Predicted zscore
Set type: genes predicted for the term from their co-expression with genes already linked to it

Genes (88):
agt, ajuba, akt2, alcamb, aldh1l1, amotl2a, angptl3, apoa4b.1, apoba, cad, cat, cers2b, cldn5a, col18a1a, col4a5, col4a6, csad, cxadr, dag1, dio1, dio2, dlc, dvl2, ephb4a, ephb4b,
erbb2, erbb3b, etv4, f10, fbl, fbn3, fgfr1a, foxa2, foxa3, fras1, frem1b, fzd2, gli2b, gpc4, gpx4a, gspt1l, hoxb1a, id1, igf1, igf2bp1, igfbp1a, igfbp2a, ihha, inppl1a, krt8,
lama1, lamb1a, leg1.1, leg1.2, lrp5, mdm2, mmp15b, mthfd1b, myo1b, net1, notch3, pals1a, panx1a, pes1, pkd2, plod1a, plxnb2a.1, prpf8, prps1a, sdc2, sec31a, shbg, slc16a1b, slc16a7, slco1d1,
smo, sox19a, stat3, tbx2b, tfa, tfr2, tp53bp2a, vangl2, vclb, wls, wnt5b, yap1, ybx1

Gene list: cell proliferation in hindbrain ventricular zone (GO:0021923)
